# DNA strand exchange activity

Organism: Macaca mulatta
Source: Gene Ontology annotations
Aspect: molecular function
Evidence codes: IBA biological aspect of ancestor; IEA electronic annotation

Catalysis of the identification and base-pairing of homologous sequences between single-stranded DNA and double-stranded DNA.

Genes annotated directly (1):
- RAD51 (RAD51 recombinase): enables, IBA; IEA

Identifier: GO:0000150
Synonyms: recombinase activity
Parent terms: is a catalytic activity, acting on DNA
